Organism: Homo sapiens
Source: miEAA, GO Annotations indirect mature

microRNAs (8):
hsa-miR-106a-3p hsa-miR-302c-5p hsa-miR-302f hsa-miR-3143 hsa-miR-4803 hsa-miR-501-3p hsa-miR-502-3p hsa-miR-6793-3p

microRNA set: kynurenine 3-monooxygenase activity (GO:0004502)
